Organism: Homo sapiens
Source: TFLink, small- and large-scale evidence (part 2 of 2)

Targets, continued:
MTREX, MTRF1L, MTRFR, MTRR, MTSS2, MTTP, MTX1, MTX3, MUC1, MUS81, MUTYH, MXD1, MXD4, MXI1, MYADM, MYB, MYBBP1A, MYBL1, MYC, MYCBP, MYEF2, MYG1, MYH10, MYL11, MYL12A,
MYL12B, MYL5, MYL6B, MYLIP, MYNN, MYO18A, MYO19, MYO1B, MYO5C, MYO9A, MYO9B, MZF1, MZT2A, MZT2B, N4BP2, NAA15, NAA16, NAA20, NAA38, NAA50, NAA60, NAA80, NAAA, NABP2, NADK2,
NAF1, NAGA, NAGK, NAGLU, NAGPA, NANOS1, NANOS3, NANS, NAP1L1, NAP1L4, NAPA, NAPEPLD, NAPG, NARF, NAT10, NAT14, NAXD, NBEAL1, NBN, NBPF1, NBR1, NCALD, NCAM2, NCAPD2, NCAPG2,
NCAPH2, NCBP1, NCBP2, NCBP2AS2, NCBP3, NCDN, NCEH1, NCK1, NCKAP1L, NCKAP5L, NCKIPSD, NCLN, NCOA3, NCOA5, NCOA6, NCOA7, NCSTN, NDE1, NDEL1, NDFIP2, NDOR1, NDRG1, NDRG2, NDST1, NDST2,
NDUFA10, NDUFA11, NDUFA13, NDUFA2, NDUFA5, NDUFA6, NDUFA7, NDUFAB1, NDUFAF1, NDUFAF2, NDUFAF7, NDUFB1, NDUFB11, NDUFB2, NDUFB5, NDUFB7, NDUFB9, NDUFC1, NDUFS1, NDUFS3, NDUFS7, NDUFS8, NDUFV2, NDUFV3, NECAP1,
NECAP2, NECTIN1, NECTIN3, NEDD1, NEDD4, NEDD8, NEDD8-MDP1, NEDD9, NEGR1, NEK3, NEK4, NELFA, NELFB, NELFE, NEMF, NEMP2, NENF, NEU1, NEURL4, NF1, NF2, NFAT5, NFATC1, NFATC3, NFE2L1,
NFE2L2, NFIA, NFIC, NFKB2, NFKBIA, NFKBIZ, NFRKB, NFS1, NFU1, NFXL1, NFYA, NFYB, NFYC, NGDN, NGLY1, NGRN, NHERF1, NHLRC2, NHLRC3, NHSL1, NICN1, NIF3L1, NIFK, NIN, NIP7,
NIPA1, NIPBL, NIPSNAP1, NIPSNAP2, NIPSNAP3B, NIT1, NKAIN2, NKAPD1, NKIRAS1, NKIRAS2, NKTR, NKX6-1, NLE1, NLRX1, NMB, NMD3, NME1, NME2, NME4, NME6, NME7, NMNAT1, NMRK1, NOB1, NOC3L,
NOD1, NOL11, NOL12, NOL6, NOL7, NOM1, NOP10, NOP14, NOP16, NOP56, NOP58, NOSIP, NOTCH1, NOXA1, NOXO1, NPAS1, NPC1, NPC1L1, NPC2, NPHP4, NPL, NPLOC4, NPR3, NPRL2, NPTN,
NR1D2, NR1H2, NR2C1, NR2C2, NR2C2AP, NR2F2, NR2F6, NR3C1, NRBP1, NRDC, NREP, NRL, NRN1, NRP2, NRROS, NRSN2, NSA2, NSD3, NSDHL, NSFL1C, NSMAF, NSMCE1, NSMCE2, NSMCE4A, NSRP1,
NSUN2, NSUN3, NSUN4, NSUN5, NSUN6, NT5C, NT5C2, NT5C3A, NT5DC3, NT5M, NTAN1, NTMT1, NUB1, NUBP2, NUCB2, NUCLEOLIN, NUDC, NUDCD1, NUDCD2, NUDCD3, NUDT13, NUDT16L1, NUDT17, NUDT2, NUDT21,
NUDT4, NUDT4B, NUF2, NUFIP2, NUMBL, NUP133, NUP153, NUP155, NUP188, NUP214, NUP42, NUP43, NUP54, NUP62, NUP88, NUP98, NUS1, NUSAP1, NUTF2, NUTM1, NVL, NXF1, NXPE3, NXPH3, NXT1,
OARD1, OAT, OAZ1, OBI1, OBSL1, OCIAD1, OCIAD2, OCLM, ODAD1, ODAD2, ODAD3, ODAD4, ODC1, ODF1, ODF2, ODF2L, ODR4, OGA, OGDH, OGFOD1, OGFOD2, OGFOD3, OGFR, OGG1, OGT,
OIP5, OLA1, OLFM2, OMA1, OPA1, OPLAH, OPN3, OPRL1, OR5B3, ORAI1, ORC1, ORC2, ORC4, ORC5, ORC6, ORMDL1, ORMDL3, OSBP2, OSBPL11, OSBPL3, OSBPL7, OSBPL8, OSBPL9, OSER1, OSGEP,
OSM, OSR2, OST4, OSTC, OSTF1, OSTM1, OTUB1, OTUD5, OTUD7B, OVCA2, OXCT1, OXSM, OXSR1, P2RX4, P2RY12, P2RY14, P3H4, P4HB, PA2G4, PAAF1, PAAT, PABPC1, PABPC1L, PABPC4, PABPN1,
PACRG, PACRGL, PACS2, PAF1, PAFAH1B1, PAFAH1B3, PAFAH2, PAICS, PAIP1, PAIP2, PAK4, PALS1, PAM, PAN2, PAN3, PANK2, PANK3, PANK4, PAPOLA, PAQR4, PAQR8, PARD6A, PARG, PARK7, PARL,
PARN, PARP1, PARP12, PARP16, PARP2, PARP6, PARP8, PARP9, PARVG, PASK, PATL1, PATL2, PATZ1, PAXBP1, PAXX, PBRM1, PBX2, PBX3, PC, PCBD2, PCBP1, PCBP2, PCCB, PCDH9, PCED1B,
PCF11, PCGF3, PCGF5, PCID2, PCLAF, PCM1, PCMT1, PCMTD2, PCNA, PCNP, PCNT, PCNX3, PCNX4, PCSK6, PCSK7, PCYT1A, PDAP1, PDCD10, PDCD2, PDCD2L, PDCD5, PDCD6, PDCL3, PDE10A, PDE12,
PDE4D, PDE6D, PDE7A, PDE8A, PDF, PDGFA, PDGFC, PDGFRL, PDHB, PDHX, PDIA3, PDIA6, PDIK1L, PDK1, PDLIM7, PDPK1, PDRG1, PDS5A, PDSS1, PDSS2, PDXDC1, PDXK, PDXP, PDZD8, PECAM1,
PECR, PELI1, PELI2, PELI3, PELP1, PEMT, PEPD, PER1, PES1, PET117, PEX10, PEX12, PEX16, PEX2, PEX26, PEX3, PEX5, PEX6, PEX7, PFDN4, PFDN6, PFKFB2, PFKM, PFKP, PFN1,
PFN2, PGAM1, PGAP2, PGAP3, PGBD2, PGBD3, PGBD4, PGD, PGK1, PGLS, PGM1, PGM2L1, PGM3, PGP, PGPEP1, PGRMC2, PGS1, PHAF1, PHAX, PHB1, PHB2, PHC1, PHC2, PHF10, PHF11,
PHF12, PHF19, PHF21A, PHF23, PHF3, PHF5A, PHF7, PHF8, PHIP, PHKG2, PHLDA1, PHLPP2, PHOSPHO2, PHPT1, PHRF1, PHTF2, PI4KB, PIAS1, PIAS2, PIBF1, PICALM, PIDD1, PIERCE1, PIGB, PIGBOS1,
PIGC, PIGG, PIGK, PIGN, PIGO, PIGQ, PIGU, PIGV, PIGW, PIGX, PIH1D2, PIK3AP1, PIK3C2A, PIK3CA, PIK3CB, PIK3CG, PIK3R1, PIK3R3, PIK3R4, PIK3R5, PIKFYVE, PIP4K2B, PIPOX, PISD, PITHD1,
PITPNM3, PITX1, PITX2, PIWIL4, PJA2, PJVK, PKD1, PKD2, PKIB, PKM, PKMYT1, PKN2, PKP2, PKP3, PKP4, PLA2G4B, PLAA, PLAAT3, PLAGL1, PLBD2, PLCB1, PLCG2, PLCH1, PLCL2, PLCXD2,
PLD3, PLEC, PLEKHA5, PLEKHA8, PLEKHB2, PLEKHF2, PLEKHG2, PLEKHG4, PLEKHH3, PLEKHJ1, PLEKHM1, PLEKHO1, PLIN2, PLK1, PLK4, PLLP, PLOD2, PLPP5, PLPP6, PLS1, PLXDC1, PLXNA2, PLXNB2, PMEL, PMEPA1,
PMM2, PMS1, PNISR, PNKD, PNKP, PNO1, PNPLA2, PNPLA4, PNPLA7, PNPT1, PNRC1, PNRC2, POFUT2, POFUT4, POGK, POGLUT3, POGZ, POLB, POLD1, POLD2, POLD3, POLDIP3, POLE, POLE2, POLE3,
POLE4, POLG, POLG2, POLI, POLN, POLR1A, POLR1C, POLR1G, POLR1H, POLR2A, POLR2B, POLR2C, POLR2D, POLR2G, POLR2I, POLR2J, POLR2J3, POLR2K, POLR2L, POLR2M, POLR3E, POLR3G, POLR3K, POM121, POM121L2,
POMP, POMT1, POMZP3, PON2, POP4, POP7, POR, POU2F1, POU2F2, POU3F3, POU6F1, PPA1, PPA2, PPAN, PPARA, PPAT, PPCDC, PPEF1, PPFIA1, PPFIBP1, PPFIBP2, PPHLN1, PPIA, PPIB, PPID,
PPIE, PPIF, PPIG, PPIH, PPIL2, PPIL3, PPIL6, PPIP5K2, PPM1A, PPM1B, PPM1F, PPM1K, PPM1L, PPM1M, PPOX, PPP1CB, PPP1CC, PPP1R10, PPP1R11, PPP1R12A, PPP1R13B, PPP1R13L, PPP1R14C, PPP1R15B, PPP1R16A,
PPP1R16B, PPP1R2, PPP1R21, PPP1R36, PPP1R37, PPP1R3E, PPP1R3F, PPP1R7, PPP1R8, PPP2CA, PPP2CB, PPP2R1A, PPP2R3C, PPP2R5A, PPP2R5B, PPP2R5C, PPP3CC, PPP4R1, PPP4R2, PPP4R3A, PPP4R3B, PPP5D1P, PPP6C, PPP6R1, PPP6R3,
PPRC1, PPT1, PPT2, PPWD1, PRADC1, PRAF2, PRC1, PRCC, PRCP, PRDM1, PRDM10, PRDM11, PRDM14, PRDM15, PRDM2, PRDM4, PRDM8, PRDX3, PRDX4, PRDX5, PREB, PRELID1, PRELID2, PRELID3A, PREP,
PREPL, PREX1, PRH1, PRIM1, PRKAB1, PRKAB2, PRKACB, PRKAG2, PRKAR1A, PRKCD, PRKCQ, PRKCSH, PRKCZ, PRKD3, PRKDC, PRKN, PRKRA, PRMT1, PRMT2, PRMT2IP, PRMT3, PRMT7, PROK2, PROM1, PRORP,
PROSER1, PRP4K, PRPF3, PRPF31, PRPF38A, PRPF40A, PRPF40B, PRPF8, PRPSAP2, PRR11, PRR14L, PRR3, PRR4, PRR5, PRR5-ARHGAP8, PRR7, PRRC2A, PRRC2C, PRRG2, PRRT1, PRSS27, PRSS57, PRTG, PRUNE1, PRXL2B,
PRXL2C, PSCA, PSD, PSEN1, PSENEN, PSIP1, PSMA1, PSMA2, PSMA4, PSMA5, PSMA6, PSMB1, PSMB2, PSMB3, PSMB4, PSMB5, PSMB7, PSMB8, PSMB9, PSMC1, PSMC2, PSMC3, PSMC3IP, PSMC5, PSMD1,
PSMD11, PSMD13, PSMD14, PSMD3, PSMD5, PSMD6, PSMD8, PSMD9, PSME2, PSME3, PSMF1, PSMG2, PSMG3, PSMG4, PSTK, PSTPIP2, PTBP1, PTCD1, PTCD2, PTDSS1, PTDSS2, PTEN, PTER, PTGER4, PTGES2,
PTGES3, PTGFRN, PTGR3, PTGS1, PTK2B, PTMA, PTOV1, PTP4A1, PTPA, PTPDC1, PTPMT1, PTPN11, PTPN12, PTPN13, PTPN18, PTPN2, PTPN4, PTPN9, PTPRA, PTPRC, PTPRD, PTPRE, PTS, PTTG1, PTTG1IP,
PUM2, PURA, PURB, PUS1, PUS7L, PWWP2A, PWWP2B, PXK, PXMP2, PXT1, PYCARD, PYCR1, PYGM, PYGO2, PYM1, PYURF, QARS1, QKI, QPCTL, QRICH1, QSER1, QSOX2, QTGAL, QTRT1, QTRT2,
R3HCC1, R3HDM4, RAB11A, RAB14, RAB17, RAB1A, RAB24, RAB25, RAB27A, RAB27B, RAB31, RAB32, RAB33B, RAB37, RAB3IP, RAB40C, RAB42, RAB4A, RAB4B, RAB7A, RAB8A, RABEP1, RABEP2, RABGAP1, RABGAP1L,
RABGEF1, RABGGTA, RABGGTB, RABL3, RACK1, RAD1, RAD23A, RAD23B, RAD50, RAD51, RAD51D, RAD52, RAD54L, RAD9A, RAD9B, RAE1, RAF1, RAG1, RALA, RALGDS, RAMP1, RAN, RANBP1, RANBP10, RANBP17,
RANBP9, RANGAP1, RAP2A, RAP2B, RAPGEF1, RAPGEF2, RARA, RARRES1, RASA1, RASAL1, RASAL2, RASD1, RASGRP2, RASGRP4, RASL11A, RASL11B, RASSF5, RASSF7, RAVER1, RB1CC1, RBBP4, RBBP5, RBBP6, RBCK1, RBIS,
RBKS, RBL1, RBL2, RBM14, RBM15, RBM17, RBM22, RBM23, RBM25, RBM26, RBM27, RBM3, RBM33, RBM34, RBM39, RBM4, RBM48, RBM4B, RBM6, RBM7, RBM8A, RBMX, RBPMS, RBSN, RC3H2,
RCAN1, RCAN3, RCBTB2, RCC1, RCC1L, RCC2, RCCD1, RCE1, RCHY1, RCL1, RCN1, RCN2, RCOR1, RCOR2, RCOR3, RECQL5, REEP5, RELT, REPIN1, REPS1, RERE, RESF1, REST, RETREG2, RETREG3,
REV3L, REX1BD, REXO1, REXO2, REXO4, REXO5, RFC1, RFC2, RFC4, RFFL, RFWD3, RFX1, RFX3, RFX5, RFX7, RFXANK, RGCC, RGL1, RGL2, RGL4, RGP1, RGPD8, RGS10, RGS14, RGS19,
RGS5, RGS9BP, RHBDD2, RHBDD3, RHBDF1, RHCE, RHEB, RHNO1, RHOB, RHOBTB3, RHOF, RHOG, RHOT1, RIBC1, RIBC2, RIC1, RIC8B, RICTOR, RIF1, RIMKLA, RIMKLB, RIMOC1, RING1, RINT1, RIOK1,
RIT1, RITA1, RMDN1, RMDN3, RMI1, RMND1, RMND5A, RMP64, RNASE4, RNASEH1, RND2, RNF10, RNF103, RNF11, RNF114, RNF122, RNF123, RNF125, RNF13, RNF130, RNF135, RNF138, RNF139, RNF14, RNF144A,
RNF145, RNF168, RNF169, RNF187, RNF19A, RNF2, RNF214, RNF216, RNF217, RNF220, RNF26, RNF31, RNF32, RNF38, RNF4, RNF40, RNF44, RNF5, RNF6, RNF7, RNFT1, RNH1, RNMT, RNPEP, RNPS1,
RO60, ROBO3, ROCK1, ROCK2, ROM1, ROMO1, ROPN1L, RP9, RPA3, RPAIN, RPAP2, RPAP3, RPF2, RPGR, RPH3AL, RPL10, RPL11, RPL13, RPL13A, RPL14, RPL15, RPL17, RPL17-C18orf32, RPL18, RPL18A,
RPL19, RPL22L1, RPL23, RPL23A, RPL24, RPL26, RPL26L1, RPL27, RPL27A, RPL28, RPL29, RPL3, RPL30, RPL31, RPL32, RPL35, RPL35A, RPL36, RPL36A, RPL36A-HNRNPH2, RPL36AL, RPL37, RPL38, RPL4, RPL41,
RPL5, RPL6, RPL7, RPL7A, RPL7L1, RPL8, RPL9, RPLP2, RPN1, RPP38, RPP40, RPRD1B, RPRD2, RPS10, RPS13, RPS14, RPS15, RPS15A, RPS16, RPS18, RPS19, RPS2, RPS20, RPS21, RPS24,
RPS25, RPS26, RPS27, RPS27L, RPS28, RPS29, RPS3, RPS3A, RPS4X, RPS6KA3, RPS6KA5, RPS6KB1, RPS6KL1, RPS7, RPS9, RRAGA, RRAS, RRAS2, RREB1, RRM2, RRM2B, RRP1, RRP12, RRP15, RRS1,
RSAD1, RSBN1, RSBN1L, RSL1D1, RSL24D1, RSRP1, RSU1, RTF1, RTL10, RTL8B, RTN4, RTP4, RTRAF, RTTN, RUBCN, RUFY2, RUNDC3A, RUNX1, RUNX3, RUSF1, RUVBL1, RUVBL2, RWDD1, RWDD2A, RWDD3,
RWDD4, RXRA, RXYLT1, RYBP, S100A4, S100PBP, S1PR1, S1PR2, S1PR4, SAAL1, SAC3D1, SACK1D, SACK1E, SACM1L, SAE1, SAFB, SAMD11, SAMD13, SAMD4B, SAMD8, SANBR, SAP18, SAP30, SAP30BP, SAR1B,
SARAF, SARS1, SARS2, SART1, SASS6, SAT1, SAV1, SAXO2, SBDS, SBF2, SBNO1, SCAF1, SCAF11, SCAF4, SCAF8, SCAMP1, SCAMP5, SCAPER, SCARB2, SCG5, SCLT1, SCMH1, SCML2, SCML4, SCNM1,
SCNN1A, SCO2, SCPEP1, SCRIB, SCRN1, SCRT1, SCYL2, SCYL3, SDAD1, SDCBP2, SDE2, SDF2, SDHAF1, SDHAF2, SDHAF3, SDHC, SDHD, SDK1, SDR39U1, SEC11C, SEC14L1, SEC14L2, SEC22A, SEC22B, SEC22C,
SEC23A, SEC23B, SEC24A, SEC24B, SEC24C, SEC31A, SEC61A1, SEC61A2, SEC61B, SEC62, SEC63, SECISBP2, SECISBP2L, SELENOF, SELENOH, SELENOM, SELL, SEMA3C, SEMA4C, SENP1, SENP2, SENP5, SENP6, SENP8, SEPHS1,
SEPSECS, SEPTIN1, SEPTIN11, SEPTIN2, SEPTIN7, SERAC1, SERF2, SERINC3, SERP1, SERPINH1, SERPINI1, SESN1, SESN2, SESN3, SESTD1, SET, SETD1B, SETD2, SETD5, SETD6, SETD9, SETDB1, SETDB2, SETMAR, SETX,
SF1, SF3A2, SF3B1, SF3B3, SF3B4, SFI1, SFMBT1, SFMBT2, SFT2D1, SFT2D2, SFT2D3, SFXN2, SFXN5, SGF29, SGK1, SGK3, SGMS1, SGO1, SGPL1, SGSM1, SGSM3, SGTA, SH2B1, SH2B3, SH3BGR,
SH3BGRL, SH3BP2, SH3BP5L, SH3D19, SH3GL1, SH3GLB1, SH3PXD2A, SH3RF1, SH3RF2, SH3YL1, SHANK3, SHARPIN, SHC1, SHC4, SHCBP1, SHF, SHFL, SHISAL2A, SHLD1, SHLD2, SHLD3, SHOC2, SHQ1, SIAH2, SIDT2,
SIGIRR, SIK2, SIL1, SIN3A, SINHCAF, SIPA1, SIPA1L1, SIRT1, SIRT3, SIRT5, SIRT6, SKA2, SKA3, SKAP2, SKIC2, SKIC3, SKIDA1, SKP1, SLC10A7, SLC11A2, SLC12A9, SLC15A3, SLC16A5, SLC16A6, SLC16A7,
SLC18B1, SLC19A1, SLC1A4, SLC1A5, SLC20A1, SLC20A2, SLC22A23, SLC24A1, SLC25A11, SLC25A12, SLC25A14, SLC25A16, SLC25A19, SLC25A22, SLC25A26, SLC25A28, SLC25A29, SLC25A3, SLC25A36, SLC25A39, SLC25A4, SLC25A40, SLC25A42, SLC25A44, SLC25A45,
SLC25A5, SLC25A51, SLC25A53, SLC25A6, SLC26A5, SLC27A3, SLC27A4, SLC27A5, SLC27A6, SLC29A1, SLC29A2, SLC2A3, SLC2A4, SLC2A4RG, SLC30A5, SLC30A6, SLC33A2, SLC35A2, SLC35A3, SLC35A4, SLC35A5, SLC35B1, SLC35B2, SLC35B4, SLC35D1,
SLC35E2A, SLC35E3, SLC35F2, SLC35F5, SLC35F6, SLC35H1, SLC36A4, SLC38A1, SLC38A10, SLC38A2, SLC38A6, SLC39A10, SLC39A13, SLC39A3, SLC39A6, SLC39A7, SLC39A8, SLC39A9, SLC3A2, SLC40A1, SLC41A3, SLC43A2, SLC44A1, SLC44A3, SLC4A1AP,
SLC4A7, SLC50A1, SLC52A2, SLC5A6, SLC66A3, SLC6A15, SLC6A6, SLC71A1, SLC75A1, SLC7A11, SLC7A5, SLC7A6, SLC7A6OS, SLC7A7, SLC9A1, SLC9A2, SLC9A5, SLC9A6, SLC9B2, SLC9D1, SLCO4C1, SLF1, SLF2, SLFN5, SLIRP-OT1,
SLK, SLTM, SLU7, SLX4, SLX4IP, SMAD1, SMAD2, SMAD4, SMAD7, SMAP1, SMAP2, SMARCA2, SMARCA4, SMARCAD1, SMARCAL1, SMARCC1, SMARCC2, SMARCD2, SMARCD3, SMARCE1, SMC1A, SMC1B, SMC6, SMCO4, SMDT1,
SMG7, SMIM10L1, SMIM12, SMIM13, SMIM14, SMIM15, SMIM19, SMIM20, SMIM29, SMIM35, SMKR1, SMPD2, SMPD4, SMTN, SMURF2, SMYD4, SMYD5, SNAP23, SNAP91, SNAPC2, SNAPC3, SNAPC5, SNCA, SNF8, SNIP1,
SNRNP200, SNRNP25, SNRNP27, SNRNP35, SNRNP70, SNRPA, SNRPA1, SNRPB, SNRPB2, SNRPC, SNRPD1, SNRPD2, SNRPD3, SNRPE, SNRPG, SNU13, SNUPN, SNX1, SNX10, SNX13, SNX15, SNX16, SNX17, SNX18, SNX25,
SNX27, SNX3, SNX32, SNX5, SNX8, SOCS2, SOCS3, SOCS4, SOCS5, SOCS7, SOD1, SOD2, SORBS1, SORBS3, SORT1, SOS1, SOS2, SOX11, SOX12, SOX17, SOX6, SP1, SP100, SP110, SP3,
SP4, SPACA6, SPACA9, SPAG1, SPAG4, SPAG5, SPAG6, SPAG7, SPAG9, SPART, SPAST, SPATA13, SPATA17, SPATA33, SPCS1, SPDL1, SPECC1, SPEF2, SPG11, SPG21, SPG7, SPHK2, SPI1, SPICE1, SPIN1,
SPINK2, SPIRE1, SPNS1, SPON2, SPOPL, SPOUT1, SPPL2A, SPPL3, SPRED2, SPRTN, SPRY1, SPRYD3, SPRYD7, SPSB2, SPSB3, SPTAN1, SPTB, SPTBN1, SPTLC1, SPTY2D1, SRA1, SRBD1, SRCAP, SRD5A1, SRD5A3,
SREBF1, SREK1, SRFBP1, SRGAP3, SRI, SRP14, SRP19, SRPK1, SRPRB, SRRD, SRRM1, SRRM2, SRRM3, SRRM5, SRRT, SRSF1, SRSF10, SRSF11, SRSF2, SRSF5, SRSF6, SRSF8, SRXN1, SS18, SSB,
SSBP1, SSBP2, SSBP3, SSBP4, SSC4D, SSH3, SSNA1, SSU72, SSX2IP, ST18, ST20, ST3GAL2, ST3GAL4, ST3GAL5, ST3GAL6, ST6GAL1, ST6GALNAC4, ST7, ST7L, ST8SIA4, ST8SIA6, STAG1, STAG2, STAM, STAM2,
STAMBP, STAP1, STAP2, STARD3, STARD5, STARD9, STAT1, STAT5A, STAT6, STAU1, STAU2, STIL, STIM1, STIM2, STING1, STIP1, STK10, STK17A, STK17B, STK25, STK3, STK32C, STK35, STK40, STKLD1,
STMN1, STMP1, STN1, STOML2, STON2, STPG2, STRADA, STRADB, STRAP, STRN, STRN4, STT3B, STX11, STX16, STX16-NPEPL1, STX17, STX18, STX2, STX4, STX5, STX6, STX8, STXBP2, STXBP3, STXBP5,
STYK1, SUB1, SUCLG1, SUCO, SUDS3, SUGP1, SUGP2, SUGT1, SUMF1, SUMO2, SUMO3, SUMO4, SUOX, SUPT3H, SUPT4H1, SUPT5H, SUPT6H, SUPT7L, SURF4, SUV39H1, SUV39H2, SUZ12, SVIP, SWSAP1, SWT1,
SYAP1, SYDE2, SYF2, SYK, SYMPK, SYNCRIP, SYNE1, SYNGAP1, SYNGR4, SYNJ1, SYNRG, SYS1, SYS1-DBNDD2, SYT11, SYVN1, SZRD1, TAB1, TAB2, TAB3, TACC1, TACC3, TACO1, TACR2, TADA3, TAF12,
TAF1C, TAF1D, TAF3, TAF4B, TAF5, TAF6, TAF6L, TAF8, TAFA2, TAGLN2, TAMM41, TANGO6, TANK, TAOK1, TAPBP, TAPBPL, TAPT1, TARDBP, TARS2, TARS3, TAS2R14, TASOR, TASP1, TATDN1, TATDN2,
TBC1D10B, TBC1D13, TBC1D14, TBC1D16, TBC1D19, TBC1D24, TBC1D25, TBC1D28, TBC1D32, TBC1D5, TBC1D8, TBC1D9, TBCB, TBCC, TBCCD1, TBCD, TBCK, TBKBP1, TBL1X, TBL1XR1, TBL2, TBP, TBPL1, TBX21, TBX5,
TBX6, TBXAS1, TC2N, TCEA2, TCEANC2, TCF12, TCF19, TCF25, TCF3, TCF4, TCF7L2, TCHP, TCP1, TCP11L1, TCP11L2, TCTA, TDH, TDP1, TDRD3, TDRD7, TECR, TEDC1, TEF, TEFM, TELO2,
TEN1, TENT2, TENT4A, TENT4B, TERF2, TESC, TESMIN, TET2, TET3, TEX10, TEX22, TEX264, TEX30, TEX9, TF, TFAM, TFAP2A, TFAP4, TFB1M, TFCP2, TFDP1, TFEB, TFEC, TFG, TFIP11,
TFPT, TFRC, TGFB3, TGIF1, TGIF2, TGIF2-RAB5IF, TGOLN2, TGS1, THADA, THAP1, THAP2, THAP3, THAP4, THAP5, THAP6, THAP8, THBS1, THBS3, THBS4, THEM4, THEM6, THNSL1, THOC1, THOC5, THOC7,
THRAP3, THSD1, THUMPD2, THUMPD3, TIA1, TIAL1, TICAM2, TIGAR, TIGD2, TIGD7, TIMM10, TIMM13, TIMM21, TIMM22, TIMM44, TIMM8B, TIMM9, TIMMDC1, TINF2, TIPARP, TJP3, TK1, TK2, TKFC, TLCD3A,
TLCD3B, TLE2, TLE4, TLE5, TLK1, TLK2, TLN2, TLX2, TM2D1, TM2D2, TM2D3, TM7SF2, TM7SF3, TM9SF1, TM9SF3, TM9SF4, TMA16, TMA7, TMBIM4, TMBIM6, TMC6, TMCC1, TMCC2, TMCO1, TMED1,
TMED2, TMED3, TMED5, TMED7, TMED9, TMEM106B, TMEM11, TMEM114, TMEM115, TMEM116, TMEM123, TMEM127, TMEM128, TMEM129, TMEM131, TMEM131L, TMEM134, TMEM138, TMEM143, TMEM144, TMEM14B, TMEM156, TMEM161B, TMEM164, TMEM165,
TMEM167A, TMEM167B, TMEM168, TMEM169, TMEM170A, TMEM175, TMEM179B, TMEM18, TMEM186, TMEM187, TMEM198, TMEM200B, TMEM201, TMEM203, TMEM208, TMEM219, TMEM222, TMEM223, TMEM230, TMEM231, TMEM242, TMEM248, TMEM250, TMEM254, TMEM258,
TMEM259, TMEM263, TMEM267, TMEM268, TMEM33, TMEM35B, TMEM38B, TMEM41A, TMEM41B, TMEM42, TMEM50B, TMEM53, TMEM59, TMEM60, TMEM62, TMEM68, TMEM69, TMEM70, TMEM80, TMEM87A, TMEM9, TMEM97, TMEM9B, TMPO, TMPPE,
TMSB4X, TMTC4, TMX3, TNFAIP3, TNFRSF10A, TNFRSF19, TNFRSF21, TNFSF10, TNIP1, TNIP2, TNPO1, TNPO2, TNPO3, TNRC18, TNRC6A, TNRC6B, TNS3, TOE1, TOGARAM1, TOM1L2, TOMM22, TOMM34, TOMM5, TOMM6, TOMM7,
TOMM70, TONSL, TOP2B, TOP3B, TOPBP1, TOR1A, TOR1AIP1, TOR1AIP2, TOR1B, TOR2A, TOR3A, TOR4A, TP53BP2, TP53I3, TP53TG5, TPD52L1, TPD52L2, TPGS2, TPI1, TPK1, TPM1, TPM4, TPMT, TPP2, TPPP2,
TPR, TPRA1, TPRN, TPST2, TPT1, TRA2A, TRA2B, TRABD2A, TRAF2, TRAF3IP2, TRAF4, TRAF6, TRAF7, TRAK1, TRAK2, TRAM2, TRAP1, TRAPPC1, TRAPPC11, TRAPPC12, TRAPPC2, TRAPPC2B, TRAPPC3, TRAPPC4, TRAPPC5,
TRAPPC6A, TRAPPC6B, TRAPPC8, TRAPPC9, TRAV34, TRBJ2-5, TRBJ2-6, TRBJ2-7, TRBV13, TRDMT1, TREML2, TRERF1, TREX1, TREX2, TRIAP1, TRIB3, TRIM11, TRIM13, TRIM14, TRIM22, TRIM24, TRIM25, TRIM28, TRIM33, TRIM37,
TRIM39, TRIM41, TRIM46, TRIM52, TRIM59, TRIM65, TRIM8, TRIP12, TRIP13, TRIP4, TRIP6, TRIR, TRMT10A, TRMT112, TRMT13, TRMT2A, TRMT44, TRMT5, TRMT6, TRMT61A, TRMT61B, TRMT9B, TRNT1, TRPC1, TRPC4AP,
TRPM6, TRPM7, TRUB2, TSC1, TSC22D1, TSC22D3, TSC22D4, TSEN34, TSEN54, TSFM, TSG101, TSGA10, TSLIG1, TSLIG3A, TSLIG3B, TSLIG3C, TSN, TSNAX, TSNAXIP1, TSPAN10, TSPAN2, TSPAN32, TSPAN4, TSPAN9, TSPYL4,
TSR3, TSSC4, TSSK3, TSSK6, TST, TSTD3P, TTBK2, TTC13, TTC14, TTC16, TTC17, TTC19, TTC21A, TTC21B, TTC27, TTC28, TTC31, TTC32, TTC33, TTC4, TTC7A, TTI1, TTLL11, TTLL12, TTLL4,
TTLL5, TTLL8, TTLL9, TTYH2, TUB, TUBA1A, TUBA1B, TUBA1C, TUBA8, TUBB, TUBB2B, TUBB4B, TUBD1, TUBE1, TUBG1, TUBGCP3, TUBGCP6, TUFM, TULP3, TULP4, TUT1, TUT4, TUT7, TVP23B, TWF1,
TWF2, TXLNA, TXN2, TXNDC11, TXNDC12, TXNDC15, TXNDC16, TXNIP, TXNL1, TXNRD1, TXNRD2, TYMS, TYW2, TYW5, TZMP1, U2AF1L4, U2AF2, U2SURP, UAP1, UAP1L1, UBA1, UBA2, UBA52, UBAC2, UBAP1,
UBAP2, UBAP2L, UBB, UBC, UBE2C, UBE2D2, UBE2D3, UBE2E1, UBE2E2, UBE2E3, UBE2F, UBE2F-SCLY, UBE2G1, UBE2H, UBE2I, UBE2J1, UBE2J2, UBE2K, UBE2L3, UBE2L5, UBE2M, UBE2N, UBE2O, UBE2Q2, UBE2R2,
UBE2S, UBE2T, UBE2V2, UBE2Z, UBE3A, UBE3B, UBE3C, UBE3D, UBE4B, UBFD1, UBIAD1, UBL7, UBN1, UBP1, UBQLN1, UBQLN2, UBR1, UBR2, UBR3, UBR4, UBTD1, UBTF, UBXN2A, UBXN2B, UBXN7,
UBXN8, UCHL5, UCKL1, UCP2, UFL1, UFM1, UGCG, UGDH, UGGT1, UGP2, UHMK1, UHRF1, UIMC1, ULK3, UMAD1, UMPS, UNC13D, UNC45A, UNC50, UNC79, UNC93B1, UNK, UNKL, UPF1, UPF2,
UPK3BL1, UPP2, UQCC1, UQCC3, UQCC6, UQCRB, UQCRC2, UQCRH, UQCRQ, URB1, UROD, USE1, USF1, USF2, USO1, USP1, USP10, USP11, USP12, USP13, USP14, USP15, USP19, USP2, USP20,
USP21, USP22, USP24, USP25, USP28, USP3, USP30, USP32, USP34, USP35, USP36, USP37, USP39, USP40, USP42, USP46, USP47, USP48, USP5, USP53, USP54, USP6NL, USP9X, USPL1, UTP14A,
UTP25, UTP4, UTS2B, UTY, UVSSA, UXS1, VAC14, VAMP8, VAPA, VARS1, VARS2, VASP, VAV1, VAV3, VCF1, VCP, VCPIP1, VCPKMT, VEGFA, VEZF1, VEZT, VHL, VIM, VIPAS39, VIPR1,
VLDLR, VMA21, VMA22, VMAC, VMP1, VPS13A, VPS13B, VPS13C, VPS26A, VPS26C, VPS28, VPS29, VPS33A, VPS35, VPS36, VPS37A, VPS37B, VPS37C, VPS37D, VPS41, VPS45, VPS4B, VPS50, VPS52, VPS53,
VPS72, VPS8, VRK1, VRK3, VSIG10, VTA1, VTI1A, VTI1B, VWA5A, VWA8, VWDE, WAC, WAPL, WARS2, WAS, WASF1, WASF2, WASHC2C, WBP1L, WBP2, WBP4, WDFY1, WDFY2, WDFY4, WDHD1,
WDPCP, WDR1, WDR11, WDR13, WDR18, WDR20, WDR24, WDR27, WDR33, WDR36, WDR37, WDR38, WDR4, WDR41, WDR43, WDR44, WDR46, WDR47, WDR48, WDR53, WDR54, WDR59, WDR5B, WDR6, WDR62,
WDR70, WDR73, WDR74, WDR76, WDR77, WDR81, WDR82, WDR83, WDR83OS, WDR89, WDR90, WDR91, WDSUB1, WEE1, WFDC3, WHR1, WHRN, WIF1, WIPF1, WIPF2, WIPI2, WNK1, WRAP53, WRAP73, WRNIP1,
WSB1, WT1, WTAP, WWTR1, XKR6, XKR9, XPNPEP1, XPO1, XPO6, XPO7, XPOT, XRCC1, XRCC4, XRCC6, XRN1, XRN2, XTBD1, XXYLT1, XYLB, YAF2, YARS1, YBEY, YBX1, YBX3, YIF1B,
YIPF3, YIPF4, YIPF6, YJU2, YKT6, YLPM1, YME1L1, YOD1, YPEL1, YPEL2, YPEL4, YPEL5, YRDC, YTHDC1, YTHDC2, YTHDF2, YTHDF3, YWHAB, YWHAE, YWHAH, YWHAQ, YWHAZ, YY1, YY1AP1, ZAR1L,
ZBED11, ZBED4, ZBED5, ZBED8L, ZBTB1, ZBTB10, ZBTB14, ZBTB18, ZBTB20, ZBTB24, ZBTB25, ZBTB3, ZBTB34, ZBTB35, ZBTB37, ZBTB38, ZBTB4, ZBTB41, ZBTB44, ZBTB48, ZBTB5, ZBTB7A, ZBTB7B, ZC3H10, ZC3H15,
ZC3H4, ZC3H6, ZC3H7A, ZC3H7B, ZC3HAV1, ZC3HC1, ZCCHC2, ZCCHC4, ZCCHC7, ZCCHC8, ZCRB1, ZCWPW1, ZCWPW2, ZDHHC12, ZDHHC17, ZDHHC20, ZDHHC23, ZDHHC3, ZDHHC4, ZDHHC5, ZDHHC6, ZDHHC7, ZDHHC8, ZEB2, ZER1,
ZFAND2A, ZFAND3, ZFAND4, ZFAND5, ZFAND6, ZFAT, ZFC3H1, ZFHX3, ZFP1, ZFP28, ZFP30, ZFP36L1, ZFP36L2, ZFP37, ZFP41, ZFP62, ZFP69, ZFP90, ZFP91, ZFP91-CNTF, ZFPL1, ZFPM1, ZFPM2, ZFR, ZFR2,
ZFTA, ZFTRAF1, ZFX, ZFYVE1, ZFYVE19, ZFYVE21, ZFYVE28, ZFYVE9, ZGPAT, ZGRF1, ZHX2, ZKSCAN1, ZKSCAN2, ZKSCAN3, ZKSCAN4, ZKSCAN7, ZMAT1, ZMIZ1, ZMIZ2, ZMPSTE24, ZMYM2, ZMYM3, ZMYM4, ZMYM5, ZMYND11,
ZNF10, ZNF101, ZNF106, ZNF117, ZNF12, ZNF135, ZNF136, ZNF140, ZNF141, ZNF143, ZNF148, ZNF160, ZNF165, ZNF174, ZNF177, ZNF18, ZNF180, ZNF184, ZNF189, ZNF19, ZNF200, ZNF207, ZNF217, ZNF219, ZNF227,
ZNF232, ZNF234, ZNF236, ZNF25, ZNF250, ZNF254, ZNF256, ZNF260, ZNF263, ZNF264, ZNF266, ZNF267, ZNF273, ZNF274, ZNF277, ZNF280D, ZNF292, ZNF3, ZNF302, ZNF317, ZNF32, ZNF324B, ZNF326, ZNF329, ZNF331,
ZNF333, ZNF335, ZNF33A, ZNF33B, ZNF350, ZNF354A, ZNF354B, ZNF354C, ZNF367, ZNF384, ZNF391, ZNF397, ZNF398, ZNF408, ZNF410, ZNF417, ZNF418, ZNF419, ZNF420, ZNF425, ZNF426, ZNF428, ZNF429, ZNF432, ZNF433,
ZNF436, ZNF438, ZNF444, ZNF446, ZNF451, ZNF460, ZNF461, ZNF462, ZNF473, ZNF48, ZNF487, ZNF490, ZNF492, ZNF493, ZNF500, ZNF507, ZNF511, ZNF511-PRAP1, ZNF512, ZNF513, ZNF516, ZNF517, ZNF518A, ZNF518B, ZNF521,
ZNF524, ZNF525, ZNF526, ZNF529, ZNF540, ZNF547, ZNF548, ZNF549, ZNF558, ZNF559, ZNF561, ZNF562, ZNF565, ZNF566, ZNF568, ZNF569, ZNF570, ZNF571, ZNF573, ZNF574, ZNF576, ZNF579, ZNF580, ZNF584, ZNF585B,
ZNF587B, ZNF593, ZNF594, ZNF596, ZNF598, ZNF606, ZNF607, ZNF609, ZNF613, ZNF614, ZNF615, ZNF616, ZNF621, ZNF623, ZNF627, ZNF639, ZNF641, ZNF644, ZNF646, ZNF649, ZNF652, ZNF653, ZNF66, ZNF667, ZNF668,
ZNF675, ZNF677, ZNF681, ZNF682, ZNF684, ZNF687, ZNF688, ZNF692, ZNF695, ZNF7, ZNF706, ZNF707, ZNF710, ZNF711, ZNF721, ZNF74, ZNF746, ZNF747, ZNF749, ZNF75A, ZNF76, ZNF764, ZNF765, ZNF768, ZNF77,
ZNF770, ZNF773, ZNF775, ZNF780A, ZNF782, ZNF783, ZNF784, ZNF786, ZNF789, ZNF790, ZNF791, ZNF793, ZNF8, ZNF800, ZNF808, ZNF814, ZNF821, ZNF829, ZNF830, ZNF837, ZNF839, ZNF843, ZNF846, ZNF85, ZNF862,
ZNF865, ZNF875, ZNF879, ZNF880, ZNF891, ZNF91, ZNF93, ZNFX1, ZNHIT2, ZNRF1, ZNRF2, ZNRF3, ZPR1, ZRANB2, ZSCAN12, ZSCAN18, ZSCAN21, ZSCAN22, ZSCAN29, ZSCAN30, ZSCAN31, ZSCAN32, ZSCAN5A, ZSWIM1, ZSWIM4,
ZSWIM6, ZSWIM7, ZSWIM9, ZWILCH, ZXDC, ZYG11B, ZYX, ZZEF1, ZZZ3

Transcription factor: MLLT3 (MLLT3 super elongation complex subunit)
